HRI-mediated signaling
Homo sapiens, Gene Ontology annotations

A series of reactions in which a signal is passed on to downstream proteins within the cell via HRI (also known as EIF2AK1), an intracellular protein kinase that is activated by stress signals, such as heme deficiency, oxidative stress, osmotic shock, mitochondrial dysfunction and heat shock.

Identifier: GO:0140468
Synonyms: EIF2AK1-mediated signaling
Parent terms: is a integrated stress response signaling
Aspect: biological process
Evidence codes: IBA biological aspect of ancestor; IDA direct assay

Genes annotated directly (9):
- ATAD3A (ATPase family AAA domain containing 3A): acts upstream of, IDA PMID:37832546
- ATF4 (activating transcription factor 4): involved in, IDA PMID:32132706; IDA PMID:32132707
- DDIT3 (DNA damage inducible transcript 3): involved in, IDA PMID:32132706; IDA PMID:32132707
- DELE1 (DAP3 binding cell death enhancer 1): involved in, IDA PMID:32132706; IDA (part of cellular response to stress) PMID:32132706; IDA PMID:32132707; IDA (part of cellular response to stress) PMID:32132707; 6 more
- EIF2AK1 (eukaryotic translation initiation factor 2 alpha kinase 1): involved in, IDA PMID:32132706; IDA PMID:32132707; IDA PMID:37550454; IDA PMID:38340717
- EIF2S1 (eukaryotic translation initiation factor 2 subunit alpha): involved in, IDA PMID:32132706; IDA PMID:32132707; IDA PMID:38340717
- KCMF1 (potassium channel modulatory factor 1): involved in, IDA PMID:38297121
- OMA1 (OMA1 zinc metallopeptidase): involved in, IDA PMID:32132706; IDA PMID:32132707
- UBR4 (ubiquitin protein ligase E3 component n-recognin 4): involved in, IDA PMID:38297121

Complexes and other annotated entities (1):
- Silencing factor of the integrated stress response complex: involved in, IDA PMID:38297121
